cox
Homo sapiens, Harmonizome dataset GeneRIF Biological Term Annotations

Set type: biological term
Association: gene-biological term associations from literature-supported statements describing functions of genes
Measurement: association by literature curation

Genes (79):
- ABCB1 (ATP binding cassette subfamily B member 1)
- AKAP3 (A-kinase anchoring protein 3)
- ALOX5 (arachidonate 5-lipoxygenase)
- APP (amyloid beta precursor protein)
- ASL (argininosuccinate lyase)
- BCL2 (BCL2 apoptosis regulator)
- BTBD7 (BTB domain containing 7)
- CADM2 (cell adhesion molecule 2)
- CCND1 (cyclin D1)
- CD36 (CD36 molecule (CD36 blood group))
- CDKN1A (cyclin dependent kinase inhibitor 1A)
- CNKSR3 (CNKSR family member 3)
- COA3 (cytochrome c oxidase assembly factor 3)
- COA5 (cytochrome c oxidase assembly factor 5)
- COA6 (cytochrome c oxidase assembly factor 6)
- COX10 (cytochrome c oxidase assembly factor heme A:farnesyltransferase COX10)
- COX15 (cytochrome c oxidase assembly factor COX15)
- COX18 (cytochrome c oxidase assembly factor COX18)
- COX4I1 (cytochrome c oxidase subunit 4I1)
- COX4I2 (cytochrome c oxidase subunit 4I2)
- COX5A (cytochrome c oxidase subunit 5A)
- COX5B (cytochrome c oxidase subunit 5B)
- COXFA4 (cytochrome c oxidase associated subunit FA4)
- CREB1 (cAMP responsive element binding protein 1)
- CST3 (cystatin C)
- CXCL8 (C-X-C motif chemokine ligand 8)
- DLC1 (DLC1 Rho GTPase activating protein)
- DLK1 (delta like non-canonical Notch ligand 1)
- EGF (epidermal growth factor)
- EGFR (epidermal growth factor receptor)
- FASTKD2 (FASTK mitochondrial RNA regulator 2)
- FLT1 (fms related receptor tyrosine kinase 1)
- GDF15 (growth differentiation factor 15)
- GPT (glutamic--pyruvic transaminase)
- HMOX1 (heme oxygenase 1)
- HP (haptoglobin)
- IGFBP7 (insulin like growth factor binding protein 7)
- IL18 (interleukin 18)
- IL1B (interleukin 1 beta)
- IL6 (interleukin 6)
- ITGB2 (integrin subunit beta 2)
- KRAS (KRas proto-oncogene, GTPase)
- LRPPRC (leucine rich pentatricopeptide repeat containing)
- MFN1 (mitofusin 1)
- MFN2 (mitofusin 2)
- MIR122 (microRNA 122)
- MIR92A1 (microRNA 92a-1)
- MIR92A2 (microRNA 92a-2)
- MT-CO1 (mitochondrially encoded cytochrome c oxidase I)
- MT-CO2 (mitochondrially encoded cytochrome c oxidase II)
- MT-CO3 (mitochondrially encoded cytochrome c oxidase III)
- NFKB1 (nuclear factor kappa B subunit 1)
- NME1 (NME/NM23 nucleoside diphosphate kinase 1)
- NPR1 (natriuretic peptide receptor 1)
- NRAS (NRAS proto-oncogene, GTPase)
- NT5E (5'-nucleotidase ecto)
- PAK1 (p21 (RAC1) activated kinase 1)
- PET100 (PET100 cytochrome c oxidase chaperone)
- PET117 (PET117 cytochrome c oxidase chaperone)
- PIK3CA (phosphatidylinositol-4,5-bisphosphate 3-kinase catalytic subunit alpha)
- PLA2G4A (phospholipase A2 group IVA)
- PLAT (plasminogen activator, tissue type)
- PNPLA3 (patatin like domain 3, 1-acylglycerol-3-phosphate O-acyltransferase)
- PPARG (peroxisome proliferator activated receptor gamma)
- PRKCD (protein kinase C delta)
- PTGES (prostaglandin E synthase)
- PTGES2 (prostaglandin E synthase 2)
- PTGIS (prostaglandin I2 synthase)
- PTGS1 (prostaglandin-endoperoxide synthase 1)
- PTGS2 (prostaglandin-endoperoxide synthase 2)
- SCO1 (synthesis of cytochrome C oxidase 1)
- SCO2 (synthesis of cytochrome C oxidase 2)
- SP1 (Sp1 transcription factor)
- SQLE (squalene epoxidase)
- SRC (SRC proto-oncogene, non-receptor tyrosine kinase)
- SURF1 (SURF1 cytochrome c oxidase assembly factor)
- TACO1 (translational activator of cytochrome c oxidase I)
- VDAC1 (voltage dependent anion channel 1)
- VEGFA (vascular endothelial growth factor A)
